# Hidradenitis suppurativa, familial

Organism: Homo sapiens
Source: Enrichr library DisGeNET
Set type: genes associated with a disease
Resource: https://www.disgenet.org

Genes (10):
FGFR2, GJB2, IL12RB1, IL22, KRT17, MEFV, NCSTN, PSEN1, PSENEN, PSTPIP1
